# Advanced Head And Neck Squamous Cell Carcinoma

Organism: Homo sapiens
Source: Harmonizome dataset DisGeNET Gene-Disease Associations
Set type: disease
Association: gene-disease associations curated from genetic association studies
Measurement: genetic association by data aggregation from genome-wide association and other genetic association studies

Genes (13):
- CCN2 (cellular communication network factor 2)
- CD44 (CD44 molecule (IN blood group))
- CDKN2A (cyclin dependent kinase inhibitor 2A)
- COL18A1 (collagen type XVIII alpha 1 chain)
- EGFR (epidermal growth factor receptor)
- ERCC1 (ERCC excision repair 1, endonuclease non-catalytic subunit)
- MET (MET proto-oncogene, receptor tyrosine kinase)
- NBN (nibrin)
- NLRP2 (NLR family pyrin domain containing 2)
- RAB25 (RAB25, member RAS oncogene family)
- SMUG1 (single-strand-selective monofunctional uracil-DNA glycosylase 1)
- TP53 (tumor protein p53)
- TRIM24 (tripartite motif containing 24)

Link: https://www.disgenet.org/browser/0/1/0/C4528408
